Organism: Homo sapiens
Source: miEAA, miRPathDB GO Cellular component mature

microRNAs (12):
hsa-miR-130a-3p hsa-miR-130b-3p hsa-miR-133a-3p hsa-miR-16-5p hsa-miR-223-3p hsa-miR-301a-3p hsa-miR-301b-3p hsa-miR-3666 hsa-miR-3978 hsa-miR-4295 hsa-miR-4697-3p hsa-miR-7704

microRNA set: late endosome
